Uroepithelium
Homo sapiens, Enrichr library Jensen TISSUES

Set type: genes or proteins expressed in a tissue or cell type
Resource: http://tissues.jensenlab.org/

Genes (68):
NUMA1, EGF, BRINP1, CD44, RASSF1, PAX2, CD274, UPK1B, GATA3, KRT7, PAPOLG, TP53, THBD, SULT1A1, ELAVL3, CDKN2A, ERBB2, KRT5, UCA1, VEGFA, KRT14, CTNNB1, GSTT1, EGFR, BLNK,
UPK1A, UPK3A, PTGS2, CDH1, FOXA1, PTEN, MSH2, UPK2, P2RX3, KRT8, KRT20, GSTM1, KRT18, AS3MT, AKT1, PAX8, SLC16A11, NAT2, CCND1, SEC61G, KRT17, UPK3B, KRT13, PIK3CA, PPIG,
SYP, SHPK, TJP1, AMACR, TTC23, HRAS, MSH6, SNORD43, FGFR3, TRPV4, PTCRA, CEACAM5, TERT, TRPV1, HMBS, KLK3, AR, MLH1
